microRNA set: protoheme IX farnesyltransferase activity (GO:0008495)
Species: Mus musculus
Database: miEAA, GO Annotations indirect mature

microRNAs (2):
- mmu-miR-129-5p
- mmu-miR-345-5p
